Organism: Mus musculus
Source: MSigDB 2026.2.Mm, GO biological process

Members (26):
Gck, Lep, Ccnd1, Ccna2, Nr1d1, Pten, Ugcg, Prmt2, Bbs4, Edn1, Bbs2, Car3, Fgb, Mkks, Sirt1, Star, Nr4a3, Lepr, Slc6a3, Acbd7, Lrp2, Adipor1, Stat3, Th, Inhbb,
Pid1

Gene list: GOBP_RESPONSE_TO_LEPTIN
response to leptin
Exact source: GO:0044321
